PHLDB3
Homo sapiens, miEAA, miRTarBase mature

microRNAs (2):
- hsa-miR-15b-5p
- hsa-miR-331-3p
